GO term: positive regulation of dendritic cell chemotaxis
Species: Bos taurus
Database: Gene Ontology annotations
Description: Any process that activates or increases the frequency, rate or extent of dendritic cell chemotaxis.
Identifier: GO:2000510
Parent terms: is a positive regulation of leukocyte chemotaxis; is a positive regulation of mononuclear cell migration; is a regulation of dendritic cell chemotaxis
Regulates: positively regulates dendritic cell chemotaxis
Aspect: biological process
Evidence codes: IBA biological aspect of ancestor; IEA electronic annotation; ISS sequence or structural similarity

Genes annotated directly (2):
- C1QBP (complement C1q binding protein): involved in, ISS; IEA
- CCR6 (C-C motif chemokine receptor 6): involved in, IBA
